# MP_RENAL_TUBULE_ATROPHY

Organism: Mus musculus
Source: MSigDB 2026.2.Mm, Mammalian Phenotype Ontology

acquired diminution of the size of the loops of Henle, the proximal convoluted tubule or the distal convoluted tubule associated with wasting as from death and reabsorption of cells, diminished cellular proliferation, decreased cellular volume, pressure, ischemia, malnutrition, reduced function or malfunction, or hormonal changes

Members (30):
Ace, Aga, Agt, Aprt, Cd1d1, Cd2ap, Cdk10, Col4a3, Col4a4, Col4a5, Dcn, Dkc1, Fan1, G6pc1, Glis2, Grhpr, Gt(ROSA)26Sor, Hspa5, Lgmn, Magi2, Mitf, Mocos, Pdss2, Ptgs2, Ren1,
Rrm2b, Slc2a9, Slc4a4, Tmem218, Uox

Exact source: MP:0011346
